Microphthalmia/Coloboma 7
Rattus norvegicus, Rat Genome Database disease ontology annotations

Identifier: DOID:9002999
Synonyms: Isolated Microphthalmia with Coloboma 7; MCOPC7; MCOPCB7
Parent terms: is a Isolated Microphthalmia with Coloboma
Evidence codes: ISO sequence orthology

Genes annotated directly (1):
- Abcb6 (ATP binding cassette subfamily B member 6): ISO from OMIM; ISO from ClinVar PMID:25741868
